Organism: Xenopus laevis
Source: Gene Ontology annotations
Aspect: molecular function
Evidence codes: IEA electronic annotation

Genes annotated directly (2):
- fhit.L (fragile histidine triad L homeolog): enables, IEA
- fhit.S (fragile histidine triad S homeolog): enables, IEA

GO term: adenylylsulfatase activity
Catalysis of the reaction: 5'-adenylyl sulfate + H2O = AMP + 2 H+ + sulfate.
Identifier: GO:0047627
Synonyms: adenylylsulphatase activity
Parent terms: is a hydrolase activity, acting on acid anhydrides, in sulfonyl-containing anhydrides
